Organism: Homo sapiens
Source: DSigDB
Evidence: text mining of abstracts

Genes named with it (34):
- ADSL (adenylosuccinate lyase): PMID 22980328, 23339388, 22241104, 22870905, 21329179, 20739017
- ALB (albumin): PMID 23901800, 22706681, 23334276, 24360391, 20617522, 20179952
- ARG2 (arginase 2): PMID 20978229, 23792682, 21807072, 20100288, 23019216, 21567240
- ASS1 (argininosuccinate synthase 1): PMID 20690080, 21244552, 19906948, 24629265, 22980328, 22980328
- ATP8A2 (ATPase phospholipid transporting 8A2): PMID 21664351, 23062354, 21356470, 22995310, 23867361, 22819233
- DDAH2 (DDAH family member 2, ADMA-independent): PMID 23125090, 23125090, 23408977, 22546019, 22546019, 21677199
- DDR2 (discoidin domain receptor tyrosine kinase 2): PMID 21504444, 23508122, 21195829, 22334079, 21655091, 24116744
- DECR1 (2,4-dienoyl-CoA reductase 1): PMID 20592755, 23287414, 21161018, 23668792, 20702812, 23263669
- DHX40 (DEAH-box helicase 40): PMID 23118341, 22790870, 23818587, 22113295, 23860259, 23860259
- DLD (dihydrolipoamide dehydrogenase): PMID 23263669, 20675563, 23995961, 23995961, 23995961
- EFEMP2 (EGF-like fibulin extracellular matrix protein 2): PMID 24081567, 20399192, 20831157, 23421315, 23280233, 21314187
- FABP7 (fatty acid binding protein 7): PMID 22743354, 20575163, 23782971, 21084402, 20628816
- FBN1 (fibrillin 1): PMID 24711021, 21736537, 20459380, 20459380, 22949186, 24031815
- FN1 (fibronectin 1): PMID 20222985, 20609218, 22339947, 23137648, 23127210
- GCG (glucagon): PMID 20123273, 23501043, 22982184, 20593161, 20593161
- IL10 (interleukin 10): PMID 24360391, 22634488, 22902326, 22000187, 24400007
- IL6 (interleukin 6): PMID 22286833, 22634488, 24614125, 24614125, 22460770, 23835111
- INS (insulin): PMID 23501043, 21453269, 21647203, 21414141, 21414141, 21515851
- IRF6 (interferon regulatory factor 6): PMID 21043515, 21508091, 23036094, 23019216, 20937835, 22052013
- ISYNA1 (inositol-3-phosphate synthase 1): PMID 20148434, 22119809, 20155468, 22402674, 23125090, 20932971
- MPO (myeloperoxidase): PMID 21619416, 20697209, 22634488, 22345866, 20839016, 19151914
- MTR (5-methyltetrahydrofolate-homocysteine methyltransferase): PMID 23118341, 20831157, 23421315, 21075091, 20164413, 23028349
- NAGS (N-acetylglutamate synthase): PMID 20931344, 20931344, 22503289, 21540182, 24465614
- NFKB2 (nuclear factor kappa B subunit 2): PMID 22147556, 21236342, 20593161, 20144727, 23428392
- NOS3 (nitric oxide synthase 3): PMID 22244784, 22244784, 21143412, 23287414, 23043728
- NPHS1 (NPHS1 adhesion molecule, nephrin): PMID 21292569, 20159306, 23594165, 22374754, 22808006
- OPTN (optineurin): PMID 21800313, 23028349, 21986532, 24047702, 23075670, 23075670
- PADI2 (peptidyl arginine deiminase 2): PMID 22520816, 19693695, 20806090, 21560115, 23640867, 23508122
- SLC25A13 (solute carrier family 25 member 13): PMID 23394329, 23835251, 22066084, 20614727, 20614727, 23617280
- SLC25A20 (solute carrier family 25 member 20): PMID 22387109, 22387109, 22989918, 22989918, 21903106, 21903106
- SLC7A1 (solute carrier family 7 member 1): PMID 21986532, 23176108, 24040099, 24627544, 23220409, 21302286
- SLC7A7 (solute carrier family 7 member 7): PMID 22402328, 21308987, 22876067, 23358709, 23358709
- TNF (tumor necrosis factor): PMID 24762056, 20213805, 20213805, 23028349, 23075670, 22765310
- VIM (vimentin): PMID 20609218, 21446207, 20013286, 24116744, 20617522, 24190431

Compound: L-citrulline
